# PMC7960772 F1

Organism: Homo sapiens
Source: Enrichr library PFOCR Pathways 2023
Set type: genes read from a pathway figure of a published paper
Resource: https://pfocr.wikipathways.org/

Genes (9):
APC CD4 TIGIT LAG3 CTLA4 CD48 ARG1 CD86 CD80

Study: PMC7960772
